SRRM1
Homo sapiens, Harmonizome dataset Pathway Commons Protein-Protein Interactions

serine/arginine repetitive matrix 1.  (NCBI Entrez Gene Database, 10250)

Link: http://www.ncbi.nlm.nih.gov/gene/10250
Set type: interacting protein
Association: protein-protein associations from low-throughput or high-throughput protein-protein interaction data
Measurement: association by data aggregation

Genes (1134):
HIRIP3, RBBP6, UBN1, EWSR1, LRRC40, YEATS4, TRIP12, SERPINB4, HNRNPM, HDAC1, PCNT, GTF3C1, DRG1, NUP210, EIF4A1, UBA5, DDX41, FERMT1, DMAP1, ISY1, LARP1, UMPS, NOP2, AUTS2, CCNT1,
EIF4G3, FIP1L1, FUS, CAND1, NUP205, CSNK1A1, FLII, ACTR1A, ANXA2, SRRM2, SRSF8, PARP4, DOCK2, EIF2B2, AFG2B, CDC23, NUP93, SACS, CCDC86, CPSF7, LGALS7B, EFTUD2, PSMC3, MORF4L1, NACC1,
MLLT3, NCBP1, RPL36, THOC2, DROSHA, KDM1A, PRMT5, SNRPA, SCRIB, CADM1, ORC3, ILK, LLPH, SF3B3, DHX9, DYNLL1, RNPS1, CCT8, TPX2, EXOSC5, PHF5A, RACGAP1, ESR1, ZC3H18, TUBGCP2,
CCDC59, DNAJB11, CHD8, NOLC1, NRF1, RPS15, POGZ, ZNF638, RPL18, SNRPC, PSMD1, RPL4, RNPC3, CSNK1D, SMC1A, RBM7, HERC1, PAK4, PCBP1, RPS3, SRP54, DIAPH1, PFKP, RPL7A, ATP9A,
PABPN1, FLNA, SNX12, TUBB1, TAF5L, RPS3A, ETV6, CRYBB3, RBM39, RRP1B, CSNK2A2, CAMSAP3, RB1CC1, WDR36, MAP2K2, MKI67, PSMD3, RPL31, ZRANB2, HNRNPA3, RPL14, ILF2, NDC80, ASB7, SCML1,
EXOC1, G3BP2, ASH2L, RCOR1, RFC5, DIDO1, HSPB1, DDX18, INTS8, CRNKL1, RIOK1, RPS7, DDX19B, ERCC1, RRP15, SMARCB1, INTS12, USP10, PURA, CDC27, BRD2, APBB1IP, GEMIN6, RAD50, GOLGB1,
RPS8, UBE2N, HNRNPR, LIN28A, CDC42EP1, MAP7, VRK1, PKP3, CDK11B, CSTF3, CCNL1, XPC, LAS1L, MED4, WDR77, SPOP, NOP56, CHEK1, BTAF1, RPL18A, PARVB, CPSF1, H1-2, RRP36, VPS51,
CDC73, CUL3, BID, KPNA2, NF1, KRT1, NUP62, ARK2N, RPS23, RPL22, RAVER1, MVP, RBM17, RPS13, AP1B1, H2BC7, LARS1, GNB1, FLNB, ATP5F1B, CSNK2B, AKAP8, KANSL1, RBMX, IQGAP1,
NUMA1, NIPBL, CAPZA1, NKAP, CAPG, CCNB1, RRP12, LUC7L3, USP48, XRCC5, NCAPG, KIFBP, AFG2A, RPL6, SHROOM3, LRWD1, PLEC, GTPBP4, NUP35, MYH2, EIF4A3, GAR1, ZC3HC1, HNRNPA2B1, SDAD1,
PUM2, CDC20, DDX21, CCT2, COPA, ARFIP1, WDR18, SCAF1, ANXA7, CNOT12, CLP1, BUB3, YBX1, CTNNB1, MPP2, PSMD12, MYL6, POLE, MSH6, ZC3H11A, BCLAF1, HDAC2, RPL10A, SSUH2, HSPA5,
CHD7, GSN, RPS2, UPF1, MYL6B, CELF1, MRPS9, CCT4, COPG1, ROCK2, VASP, DTYMK, SF3B1, CHD3, GPATCH8, RPS9, EIF2S3, ARHGEF1, RBM4, CDC14A, RPS4X, FBRS, PDCD7, TADA2A, PGAM5,
MATR3, GNAS, PCGF5, H4C6, ENY2, RPS20, PDS5A, RPL26, YY1, CBX3, RSL1D1, EPPK1, DECR1, GTPBP1, NRG1, PUM1, USP39, UBE2S, DEK, RBBP7, BUB1, NONO, INTS13, AURKA, EIF3J,
RFC4, EIF2S1, RNF111, HNRNPA0, CLASP2, PSMC6, ADNP, YWHAG, THRAP3, CPSF4, CCT6A, RPL37A, DSP, DDX6, BAZ1A, SRSF5, RPL7, ARF5, SACK1H, TCOF1, PELP1, EMD, TRRAP, HNRNPH2, SNRPE,
ACTR2, TOP1, RPL11, CHTOP, BRD7, GSDME, NUP214, DNAJC13, TF, PABPC4, DBN1, CDK17, DDX46, FYTTD1, EXOSC1, DPY30, AP3B1, DDX5, PNN, BARD1, ELF2, RPL3, TCP1, POLR3E, SNRPD3,
INTS6, CDK11A, SCN3A, EIF4G1, RPL12, PAK1, PRKAG1, TRA2A, PPP2R1B, PIP4K2B, CLNS1A, UBL4A, AQR, MTDH, ENAH, TRA2B, PARVA, SYNCRIP, DHX8, HSPA12A, NOP10, U2AF2, AP3S1, CDK9, HSPA9,
TUBB3, SMC4, BRI3BP, RBM8A, DIAPH3, DYNC1LI1, EIF4G2, MYH14, FASN, FHOD1, RFC3, MAP2K7, ACIN1, FANCI, TRIM21, SNRPD2, SNRNP200, UBE2Q1, UPF2, SNAPC4, HNRNPCL1, DDX39A, RPN2, U2SURP, XPO5,
ATM, PRPF6, AAAS, MYO1B, SNRPA1, CASC3, RPS6, H2AC7, GPATCH2, ARAP1, ECT2, PRPF3, TUBB4B, EIF4A2, KRR1, HNRNPF, NUDC, SF3A1, ARHGEF17, MTA3, ANAPC7, CWC27, YTHDC2, PPFIA1, CSNK1E,
CNOT1, FUBP1, NUP58, BUB1B, TAF12, NUP42, PSMD2, SMC3, SYMPK, DDX3X, RPL26L1, AIMP2, EIF2D, WDR33, GIPC1, RUVBL2, SUGP2, RANGAP1, RPL10, RPS15A, KRT14, PIP4K2C, SF3B4, TNFAIP2, CWC15,
RPL29, TMPO, HAUS7, DDX54, CARD10, MYO6, POF1B, HSPA1L, CHD4, ARHGEF2, POP1, NSUN5, CSNK2A1, CAPZB, RPL36AL, SFN, MAP1S, PPIE, TANC2, MAPKAPK2, DOCK8, VPS13D, EPB41L2, MAGOH, SAFB,
LIMS1, RPL23A, RDX, FTSJ3, MBD3, CCT5, COPB1, PWP1, CSK, MTA2, RPL13, GCN1, ARGLU1, SUPT16H, OGT, EIF3L, MAP2K3, RPL5, SCOC, TUBA1B, NSF, SUMO2, DDX47, RPS5, RPS11,
ARID1A, CUL1, RBM34, SMARCE1, PABPC1, SRSF6, LYAR, SQSTM1, NBN, RBM25, SNRPB2, TUBA4A, SFPQ, CCT3, ZMAT5, RPL27A, YLPM1, LMO7, TFRC, NR2F6, MYO1C, H2AC19, GPS2, ACTL6A, ACTR3,
NOC3L, MAGEE2, PLRG1, CDC16, FAF1, RPSA, SAP18, PPIL1, STAG2, ARSB, KRT9, H1-4, UBE2M, POLR2E, ZNF326, STK24, DDX42, HADHB, SRSF10, VPS36, PSMC5, TUBG1, GNL2, EIF2B4, LUC7L2,
DDB1, MYH9, HACD3, ALKBH7, AURKB, HNRNPU, UTP3, PRPF40A, YWHAB, HADHA, HAGHL, FRG1, SFI1, BABAM1, IPO9, COIL, ERH, WDR26, RANBP9, DDX19A, EP400, SMN2, POLD1, ZNF687, TAF15,
DHX16, PICALM, NUP43, NCOA5, YAF2, GOLGA2, EIF3I, SPEN, HIC2, GNL3, BRD4, EHD4, SHC1, CCNL2, PSMC4, NUP88, RFC2, TCF20, ZC3H14, CCDC137, TENT4A, CDK2, RPS12, SETX, PSMD13,
ERCC6L, XRN2, MAP2K4, AIFM1, SEC24C, TOP2B, HSPA1B, KIF11, RPL13A, UPF3A, USO1, RPS26, MAGED2, ORC2, KIF21A, NCAPD2, CDC5L, SNRPB, PIK3R4, COPS5, XRCC6, SCYL2, GRIA4, TOX4, THAP1,
LRRC1, PCMTD2, PPIH, SUPV3L1, EDC4, NAT10, HNRNPK, CSTF2, SMARCA5, HSPA8, RPLP0, SUMO1, VPS33B, TOP2A, RBBP5, BBS9, SACK1D, PTBP3, UBAP2L, DNAH2, ELAVL1, HNRNPAB, ATRX, DNM1L, MED16,
PIP4K2A, TAF1, RPS6KA4, SMCHD1, CPNE3, RPL17, POLR3D, TECR, TTK, EXOC2, TAF2, ATAD3A, RIF1, NARF, XIRP1, MELK, PSMC1, GTF3C4, LUC7L, TBL1XR1, GSK3B, USP24, SF3B2, SF3A3, RANBP2,
RPS19, EXOC7, TBL2, ZNF512B, NUP54, RPS16, NUP98, NKAPD1, SEC23B, SMARCC2, IQCB1, HSP90AB1, LAGE3, KIF2C, STAU1, CWC22, MRE11, SMARCAD1, RFX1, RXRB, EPB41L1, DNM2, S100A8, LDLRAP1, CAPRIN1,
COPB2, RPS25, SNX2, GTF3C2, TRUB1, BCAS2, TRIM28, JUP, SEPTIN9, DDX1, PCBP2, THEM6, POLR2A, TSG101, POM121, GMPS, PELO, UBTF, LARP4, MAD1L1, CCDC77, FAM110B, PIMREG, GATAD2A, TJP2,
CLASRP, HSP90AA1, TRIM33, PPM1D, ERAL1, KMT2D, TRIP13, AP3M1, ERI2, OXSR1, CDC40, CCT7, EPS8L2, SRPK3, PYM1, SNRNP48, TEX15, MACF1, EHMT1, PCM1, UCHL5, PDCD11, PKN2, SND1, HNRNPC,
EEFSEC, VANGL1, CNGB1, RUVBL1, RPL36A, ANXA11, GNB2, EIF3H, SEH1L, SNU13, CTTN, KIF27, SRP72, HELLS, SMARCD1, UBC, MAP2, CHD1L, HNRNPD, XPO6, COPS3, EXOC3, EIF3E, PARP1, TPR,
ZBTB7C, RBMS1, PHGDH, PRCC, SON, RPN1, SEC61B, KRT16, BZW1, DCTN2, CSE1L, RAD18, PTBP2, HSPD1, CDK1, YBX3, BZW2, ABCF1, CNOT10, PRPF8, KNL1, RPL21, ANAPC1, SNRPD1, SCAF8,
SF3B5, RTCB, KANK1, DHX30, TUBB, EPB41L5, EEF1A1, OLA1, IQGAP3, CTNND1, RAE1, LUZP2, BCL7C, CPSF2, ETF1, LMNA, KPNB1, GNB4, H2AC1, MTOR, HNRNPA1, NUP85, NAF1, GTF2I, NELFB,
MED12L, RBM10, NUF2, SRSF3, GRK5, DNAJC8, SRSF7, PLA2G12A, CPSF3, OTUD4, PPP1CA, NUP188, AHNAK, NXF1, AP3D1, NFKB2, SHOC2, ILF3, SRPK2, PCF11, MYO15B, NOL8, PRPF19, STIP1, UBB,
PUF60, PBRM1, MAGOHB, CROCC, DDX17, PLK1, WRNIP1, DDX23, XAB2, AXIN1, NCCRP1, HNRNPA1L2, RBM28, YTHDF2, ABCF3, STAT3, PCGF3, H2AX, HNRNPUL1, HUWE1, NES, C1orf35, RPL24, ANLN, CHERP,
KTI12, RNF2, RNF32-DT, SH3KBP1, ACTN1, RBM15, UPF3B, FMR1, EFCAB14, HLTF, SDC2, RPL8, SPTBN1, TRAP1, SETD1A, NUDT21, SNRNP70, NCOR1, SNUPN, GTF2F1, SIRT7, GID8, GTF3C5, ENKD1, PIN1,
RPL15, RPS24, INTS3, KDM3B, CDK3, STAB1, MED12, ZC3H13, HDLBP, API5, PSIP1, IK, PDLIM7, RYBP, TUBA3E, ACTC1, KLHL40, INTS1, BACH1, EPB41L3, HNRNPH1, DYNC1H1, DDX39B, OGFR, SRPK1,
FANCD2, SRP19, WIZ, PRMT1, SRSF2, ITPK1, CDKN2AIP, RPL28, GNA14, OLIG2, IPO7, EXOC4, CLASP1, ARF4, GEMIN4, TMEM33, RBFA, GTF3C3, KPNA1, HSPA6, HTATSF1, PFKM, BRD8, ALMS1, MYBBP1A,
ARFGEF2, BANF1, ABI1, GNB3, HIP1R, DOCK1, PTBP1, RAD21, NUP153, ARCN1, GPC4, MLKL, NUP107, DKC1, YWHAE, SRSF9, CLTC, VPS33A, GLYR1, BCR, LACTB, U2AF1, NOP58, NR2F2, RING1,
KIF4A, BLM, FEN1, EXOC5, SART1, IPO5, SNRNP40, EBNA1BP2, TARDBP, MDN1, TMOD3, CDK12, TLN2, DCTN1, EIF5B, APC, PSMD11, EXOSC10, MORF4L2, LRRFIP2, CELF2, GSPT1, RPS6KB2, DDX3Y, TAF9,
DYNLL2, DDX50, NUP50, KMT2A, YWHAH, CAMSAP2, SLC25A5, NPM1, SEC31B, RBM22, PRKRA, ACTB, NUP37, MIDEAS, UNC45A, DOCK5, S100A7, POLR1C, CNOT3, SRSF12, KHDRBS1, YWHAQ, RPS14, SF3A2, SOS1,
SNW1, METTL13, YTHDC1, ANAPC2, TUBA1C, CCDC9, TAOK1, SEC23A, TRMT1L, RFX5, TLN1, EHD1, DHX15, NFIC, SAP30BP, HMMR, DPF2, MSH2, PRRC2C, COPG2, TMTC2, NUCLEOLIN, SEPTIN7, ATR, RNF17,
PSMC2, SMARCC1, ELP1, HSD17B4, SUGT1, SENP3, CTNNA1, TWF1, DCAF7, SRP68, SPTAN1, DDX27, EIF3B, LRRC47, COPS6, TNPO1, RNF130, NUP160, PAXIP1, SNRPF, SMC2, MARK2, SRSF1, TUBGCP3, STAG1,
RBM14, GULP1, MLH1, EIF3G, TUFM, HSP90B1, NIBAN2, NUP133, SRSF4, THOC1, EIF2S2, H3-4, NELFCD, PRP4K, WAPL, VIPAS39, NR2C2, CPSF6, TIAL1, PSTPIP2, ADGRV1, RBM23, ALYREF, WDR5, RBM45,
FBRSL1, DNAJA1, RPS18, RBBP4, RALY, GATAD2B, HIRA, NRP1, MTREX, VIM, HBS1L, AP2M1, EXOSC6, G3BP1, SIN3A, CLINT1, LENG9, SREK1, GAPDH, NUP155, NCAPH, CKAP5, PRKDC, BRIX1, SRSF11,
PDCD6IP, TUBGCP4, RPL19, SMARCA2, NCOR2, PPP2R1A, DCAF1, DYNC1LI2, DEPDC7
